# PMC6122270 F3

Organism: Homo sapiens
Source: Enrichr library PFOCR Pathways 2023
Set type: genes read from a pathway figure of a published paper
Resource: https://pfocr.wikipathways.org/

Genes (14):
GAB1 CASP3 PDCD4 NANOG GRB2 LAT CDC37 FAS HGF XIAP HBEGF MMP9 ERBB4 MMP7

Study: PMC6122270
